# phospholipase C-activating G protein-coupled receptor signaling pathway

Organism: Danio rerio
Source: ZFIN single-gene phenotypes, by affected structure or process
Aspect: biological process

A G protein-coupled receptor signaling pathway in which the signal is transmitted via the activation of phospholipase C (PLC) and a subsequent increase in the intracellular concentration of inositol trisphosphate (IP3) and diacylglycerol (DAG). IP3 regulates the opening of calcium channels in intracellular calcium store, leading to the release of calcium into the cytosol. Calcium and DAG activate protein kinase C (PKC), which in turn activates downstream effectors.

Genes whose perturbation gives this phenotype (1):
- necab2 (N-terminal EF-hand calcium binding protein 2): (increased occurrence) necab2<s4301/s4301> ZDB-PUB-220802-2

Identifier: GO:0007200
Synonyms: G protein signaling, coupled to IP3 second messenger (phospholipase C activating); G protein signalling, coupled to IP3 second messenger (phospholipase C activating); G-protein coupled receptor signaling pathway coupled to IP3 second messenger; G-protein signaling, coupled to IP3 second messenger (phospholipase C activating); G-protein signalling, coupled to IP3 second messenger (phospholipase C activating); phospholipase C-activating G-protein coupled receptor signaling pathway
Parent terms: is a G protein-coupled receptor signaling pathway
